# Antineutrophil antibody positivity

Organism: Homo sapiens
Source: Human Phenotype Ontology gene annotations

The presence of autoantibodies in the serum that react against neutrophils.

Genes with this phenotype in their diseases (41):
- C4B (complement C4B (Chido/Rodgers blood group)): Systemic lupus erythematosus (ORPHA:536, frequent)
- TNFSF4 (TNF superfamily member 4): Systemic lupus erythematosus (ORPHA:536, frequent)
- HLA-DRB1 (major histocompatibility complex, class II, DR beta 1): Systemic lupus erythematosus (ORPHA:536, frequent)
- SPP1 (secreted phosphoprotein 1): Pediatric systemic lupus erythematosus (ORPHA:93552, very rare); Systemic lupus erythematosus (ORPHA:536, frequent)
- ELANE (elastase, neutrophil expressed): Autosomal dominant severe congenital neutropenia (ORPHA:486, occasional)
- FCGR2B (Fc gamma receptor IIb): Systemic lupus erythematosus (ORPHA:536, frequent)
- SAT1 (spermidine/spermine N1-acetyltransferase 1): Pediatric systemic lupus erythematosus (ORPHA:93552, very rare)
- MECP2 (methyl-CpG binding protein 2): Systemic lupus erythematosus (ORPHA:536, frequent)
- ITCH (itchy E3 ubiquitin protein ligase): Syndromic multisystem autoimmune disease due to Itch deficiency (ORPHA:228426, occasional)
- PXK (PX domain containing serine/threonine kinase like): Systemic lupus erythematosus (ORPHA:536, frequent)
- C4A (complement C4A (Chido/Rodgers blood group)): Systemic lupus erythematosus (ORPHA:536, frequent)
- CTLA4 (cytotoxic T-lymphocyte associated protein 4): Systemic lupus erythematosus (ORPHA:536, frequent)
- STAT4 (signal transducer and activator of transcription 4): Pediatric systemic lupus erythematosus (ORPHA:93552, very rare); Systemic lupus erythematosus (ORPHA:536, frequent)
- KIAA0319L (KIAA0319 like): Systemic lupus erythematosus (ORPHA:536, frequent)
- CLPB (ClpB family mitochondrial disaggregase): Autosomal dominant severe congenital neutropenia (ORPHA:486, occasional)
- TCIRG1 (T cell immune regulator 1, ATPase H+ transporting V0 subunit a3): Autosomal dominant severe congenital neutropenia (ORPHA:486, occasional)
- IGHG1 (immunoglobulin heavy constant gamma 1 (G1m marker)): Systemic lupus erythematosus (ORPHA:536, frequent)
- TREX1 (three prime repair exonuclease 1): Systemic lupus erythematosus (ORPHA:536, frequent)
- CR2 (complement C3d receptor 2): Systemic lupus erythematosus (ORPHA:536, frequent)
- BLK (BLK proto-oncogene, Src family tyrosine kinase): Systemic lupus erythematosus (ORPHA:536, frequent)
- IL10 (interleukin 10): Systemic lupus erythematosus (ORPHA:536, frequent)
- UBE2L3 (ubiquitin conjugating enzyme E2 L3): Systemic lupus erythematosus (ORPHA:536, frequent)
- TLR7 (toll like receptor 7): Systemic lupus erythematosus (ORPHA:536, frequent)
- TNIP1 (TNFAIP3 interacting protein 1): Systemic lupus erythematosus (ORPHA:536, frequent)
- IRF5 (interferon regulatory factor 5): Systemic lupus erythematosus (ORPHA:536, frequent)
- FCGR3B (Fc gamma receptor IIIb): Neonatal alloimmune neutropenia (ORPHA:464370, very frequent); Systemic lupus erythematosus (ORPHA:536, frequent)
- FAS (Fas cell surface death receptor): Autoimmune lymphoproliferative syndrome (ORPHA:3261, occasional); autoimmune lymphoproliferative syndrome type 1 (OMIM:601859)
- SRP19 (signal recognition particle 19): Autosomal dominant severe congenital neutropenia (ORPHA:486, occasional)
- PTPN22 (protein tyrosine phosphatase non-receptor type 22): Systemic lupus erythematosus (ORPHA:536, frequent)
- FASLG (Fas ligand): Autoimmune lymphoproliferative syndrome (ORPHA:3261, occasional); autoimmune lymphoproliferative syndrome type 1 (OMIM:601859)
- JAZF1 (JAZF zinc finger 1): Systemic lupus erythematosus (ORPHA:536, frequent)
- CASP10 (caspase 10): Autoimmune lymphoproliferative syndrome (ORPHA:3261, occasional); autoimmune lymphoproliferative syndrome type 2A (OMIM:603909)
- ETS1 (ETS proto-oncogene 1, transcription factor): Systemic lupus erythematosus (ORPHA:536, frequent)
- BANK1 (B cell scaffold protein with ankyrin repeats 1): Systemic lupus erythematosus (ORPHA:536, frequent)
- TNFAIP3 (TNF alpha induced protein 3): Systemic lupus erythematosus (ORPHA:536, frequent)
- PDCD1 (programmed cell death 1): Systemic lupus erythematosus (ORPHA:536, frequent)
- GFI1 (growth factor independent 1 transcriptional repressor): Autosomal dominant severe congenital neutropenia (ORPHA:486, occasional)
- ITGAM (integrin subunit alpha M): Systemic lupus erythematosus (ORPHA:536, frequent)
- TLR8 (toll like receptor 8): immunodeficiency 98 with autoinflammation, X-linked (OMIM:301078, 2/6)
- IRAK1 (interleukin 1 receptor associated kinase 1): Pediatric systemic lupus erythematosus (ORPHA:93552, very rare); Systemic lupus erythematosus (ORPHA:536, frequent)
- DNASE1 (deoxyribonuclease 1): Systemic lupus erythematosus (ORPHA:536, frequent)

Genes in whose patients this phenotype was looked for and not seen (1):
- ICOSLG (inducible T cell costimulator ligand): immunodeficiency 119 (OMIM:620825, 0/1)

Further genes annotated to more specific terms (16):
OAS2, RFXANK, STING1, ARPC1B, PRTN3, EIF2AK4, TRAF3, HLA-DPB1, HLA-DPA1, BACH2, DOCK11, SERPINA1, DNASE1L3, CTNNB1, PLD4, DEF6

Identifier: HP:0003453
Synonyms: Antineutrophil antibodies; Neutrophil antibody positive
Parent terms: is a Autoimmune antibody positivity
Child terms with annotated genes: Perinuclear antineutrophil antibody positivity (13); Cytoplasmic antineutrophil antibody positivity (10)
